Organism: Bos taurus
Source: Gene Ontology annotations
Aspect: cellular component
Evidence codes: IBA biological aspect of ancestor; IEA electronic annotation; ISS sequence or structural similarity

Genes annotated directly (9):
- EVPL (envoplakin): colocalizes with, IBA
- DES (desmin): colocalizes with, IEA | is active in, IBA | located in, IEA
- NEFL (neurofilament light chain): is active in, IBA | located in, IEA; ISS
- BFSP2: is active in, IBA | located in, ISS; IEA
- BBLN (bublin coiled coil protein): colocalizes with, ISS; IEA
- VIM (vimentin): is active in, IBA | located in, IEA; ISS
- DSP (desmoplakin): colocalizes with, IBA; IEA
- BFSP1: is active in, IBA | located in, ISS
- PPL (periplakin): colocalizes with, IBA

Genes annotated directly: located in, IEA (7):
GJA1 JUP KRT14 KRT18 NES PRPH SYNC

Genes annotated directly: is active in, IBA | located in, IEA (4):
GFAP INA NEFM SYNM

Further genes annotated to more specific terms (93):
- KRT39 (keratin 39)
- KRT74 (keratin 74)
- KRT26 (keratin 26)
- LOC100300014 (keratin-associated protein 10-12)
- LOC100847371 (keratin-associated protein 9-8-like)
- KRT81 (keratin 81)
- KRT17 (keratin 17)
- KRTAP10-8 (keratin associated protein 10-8)
- KRTAP16-1 (keratin associated protein 16-1)
- GPER1 (G protein-coupled estrogen receptor 1)
- KRT78 (keratin 78)
- KRT75 (keratin 75)
- KRT83 (keratin 83)
- KRT7 (keratin 7)
- KRT10 (keratin 10)
- KRT84 (keratin 84)
- LOC132343073 (keratin-associated protein 4-9-like)
- KRT20 (keratin 20)
- LOC783607 (keratin-associated protein 13-2)
- KRT3 (keratin 3)
- F6RAZ8
- KRTAP3-3 (keratin associated protein 3-3)
- FBF1 (Fas binding factor 1)
- A0AAA9SVB1
- E1BIW5
- KRT89 (keratin 89)
- LOC132343072 (keratin-associated protein 4-7-like)
- KRT71 (keratin 71)
- KRT13 (keratin 13)
- LOC617218 (keratin associated protein LOC617218)
- KRT82 (keratin 82)
- EPPK1 (epiplakin 1)
- KRT9 (keratin 9)
- KRT73 (keratin 73)
- KRT72 (keratin 72)
- KRT35 (keratin 35)
- NARF (nuclear prelamin A recognition factor)
- KRT40 (keratin 40)
- KRT85 (keratin 85)
- LOC507184 (keratin, type II microfibrillar, component 7C-like)
- KRT23 (keratin 23)
- TCHP
- KRT80 (keratin 80)
- KRT5 (keratin 5)
- LOC100138853 (keratin-associated protein 9-8-like)
- LOC132343074 (keratin-associated protein 4-9-like)
- LOC100336907 (keratin, type II cytoskeletal 2 oral)
- LOC112442669 (keratin-associated protein 9-7-like)
- UPP2 (uridine phosphorylase 2)
- CLDN11 (claudin 11)
- KRT25 (keratin 25)
- KRTAP11-1 (keratin associated protein 11-1)
- A0AAA9TAI1
- VMAC
- KRT77 (keratin 77)
- KRT42 (keratin 42)
- KRTAP12-2 (keratin associated protein 12-2)
- LOC785155 (keratin-associated protein 13-1)
- LOC787051 (keratin-associated protein 4-7)
- KRT36 (keratin 36)
- KRTAP13-1 (keratin associated protein 13-1)
- KRT19 (keratin 19)
- LOC100848572 (keratin-associated protein 4-7-like)
- KRT12 (keratin 12)
- KRTAP24-1 (keratin associated protein 24-1)
- KRT28 (keratin 28)
- KRT86 (keratin 86)
- KRT24 (keratin 24)
- KRT76 (keratin 76)
- KRTAP13-2 (keratin associated protein 13-2)
- LMNB1 (lamin B1)
- LOC100294937 (keratin-associated protein 3-3)
- LOC100141108 (keratin-associated protein 4-7)
- A0ABI0NYH5
- LOC783329 (keratin-associated protein 10-1)
- KRT79 (keratin 79)
- KRTAP3-1 (keratin associated protein 3-1)
- LMNTD2 (lamin tail domain containing 2)
- LOC515823 (keratin, type II cytoskeletal 8-like)
- A0A3Q1MQC4
- CSNK1A1 (casein kinase 1 alpha 1)
- KRTAP27-1 (keratin associated protein 27-1)
- SACK1H (scaffolding CK1 anchoring protein H)
- KRT1 (keratin 1)
- KRT8 (keratin 8)
- KRTAP15-1 (keratin associated protein 15-1)
- KRT4 (keratin 4)
- KRT37 (keratin 37)
- F6RLW2
- KRT2 (keratin 2)
- KRTAP4-7 (keratin associated protein 4-7)
- LOC787600 (keratin, type II cuticular Hb1)
- KRT27 (keratin 27)

GO term: intermediate filament
A cytoskeletal structure that forms a distinct elongated structure, characteristically 10 nm in diameter, that occurs in the cytoplasm of eukaryotic cells. Intermediate filaments form a fibrous system, composed of chemically heterogeneous subunits and involved in mechanically integrating the various components of the cytoplasmic space. Intermediate filaments may be divided into five chemically distinct classes: Type I, acidic keratins; Type II, basic keratins; Type III, including desmin, vimentin and others; Type IV, neurofilaments and related filaments; and Type V, lamins.
Identifier: GO:0005882
Parent terms: is a polymeric cytoskeletal fiber; part of intermediate filament cytoskeleton
Child terms with annotated genes: lamin filament (3); neurofilament (3); keratin filament (89); type III intermediate filament (3)
